Organism: Drosophila melanogaster
Source: FlyBase phenotype annotations (phenotypic class, or the anatomical structure affected)

Genes whose perturbation gives this phenotype (4):
- Dr (Drop): Dr<Δ68> PMID:9486795
- drl (derailed): drl<R343> PMID:8787750; drl<R300> PMID:8787750
- ap (apterous): ap<hs.PB> PMID:1524829; ap<P44> PMID:1524829
- insc (inscuteable): insc<P8> PMID:7615665

Phenotype: muscle cell of abdominal 5 lateral transverse muscle 2
Any muscle cell (FBbt:00005074) that is part of some abdominal 5 lateral transverse muscle 2 (FBbt:00058664).
Identifier: FBbt:00000857
Synonyms: A5 LT2 cell
Parent terms: is a muscle cell of A1-7 lateral transverse muscle 2; is a abdominal 5 lateral transverse muscle cell; part of abdominal 5 lateral transverse muscle 2
